Organism: Homo sapiens
Source: GenCC gene-disease validity submissions

Genes (1):
- APC (APC regulator of Wnt signaling pathway): supportive (autosomal dominant, Orphanet) PMID:31070935

Disease: classic familial adenomatous polyposis
Identifier: MONDO:0021055
